# Myxopapillary ependymoma

Organism: Homo sapiens
Source: DisGeNET, all sources
Class: Neoplastic Process

Score 0.3 or more (6):
EPHB2, GDNF, RAB3A, BCL7C, ZNF668, RTBDN

Score below 0.1, mostly text-mined (6):
NEFL, PDGFRA, UFD1, NHERF1, HOXB13, CTU1

UMLS: C0205769
